autosomal recessive cutis laxa type IIB
Homo sapiens, Alliance of Genome Resources disease annotations

A cutis laxa characterized by progeroid features that has material basis in homozygous or compound heterozygous mutation in the PYCR1 gene on chromosome 17q25.3.

Identifier: DOID:0070137
Synonyms: ARCL2B; ARCL2, progeroid type; autosomal recessive cutis laxa type 2B; cutis laxa with progeroid features
Parent terms: is a autosomal recessive cutis laxa type II classic type
Evidence codes: IAGP association of genotype and phenotype; IEA electronic annotation

Associated genes (2):
- PYCR1 (pyrroline-5-carboxylate reductase 1): implicated via orthology, IEA based on pycr1a (Dre) | implicated, IAGP
- PYCR2 (pyrroline-5-carboxylate reductase 2): implicated via orthology, IEA based on pycr1a (Dre)
